Organism: Mus musculus
Source: Alliance of Genome Resources disease annotations
Evidence codes: IEA electronic annotation; TAS traceable author statement

Associated genes (3):
- Twist1 (twist basic helix-loop-helix transcription factor 1): implicated, TAS (Twist1<tm1Bhr>) PMID:12221714; TAS (Twist1<tm1Bhr>) PMID:8988167; TAS (Twist1<Pde>) PMID:11350121; 2 more | implicated via orthology, IEA based on TWIST1 (Hsa), hlh-8 (Cel)
- Twist2 (twist basic helix-loop-helix transcription factor 2): implicated via orthology, IEA based on hlh-8 (Cel)
- Fgfr2 (fibroblast growth factor receptor 2): implicated via orthology, IEA based on FGFR2 (Hsa)

Disease: Saethre-Chotzen syndrome
An acrocephalosyndactylia that has material basis in a genetic mutation in the TWIST1 gene which results in premature fusion located in skull.
Identifier: DOID:14768
Synonyms: acrocephalosyndactylies, type 3; acrocephalosyndactylies, type III; acrocephalosyndactyly III; acrocephalosyndactyly type III; ACS3; ACS III
Parent terms: is a autosomal dominant disease; is a acrocephalosyndactylia
